collagen type XXV trimer
Mus musculus, Gene Ontology annotations

A collagen homotrimer of alpha1(XXV) chains; type XXV collagen triple helices span the plasma membrane.

Identifier: GO:1990327
Parent terms: is a transmembrane collagen trimer
Aspect: cellular component
Evidence codes: TAS traceable author statement

Genes annotated directly (1):
- Col25a1 (collagen, type XXV, alpha 1): part of, TAS PMID:21421911
